GO term: protein heterotrimerization
Species: Mus musculus
Database: Gene Ontology annotations
Description: The formation of a protein heterotrimer, a macromolecular structure consisting of three noncovalently associated subunits, of which not all are identical.
Identifier: GO:0070208
Synonyms: protein heterotrimer assembly; protein heterotrimer biosynthesis; protein heterotrimer biosynthetic process; protein heterotrimer formation
Parent terms: is a protein heterooligomerization; is a protein trimerization
Aspect: biological process
Evidence codes: IDA direct assay; ISS sequence or structural similarity

Genes annotated directly (2):
- Col1a2 (collagen, type I, alpha 2): acts upstream of or within, IDA PMID:9213002
- Ski (ski proto-oncogene): involved in, ISS
